GO term: Rpd3S complex
Species: Candida albicans SC5314
Database: Gene Ontology annotations
Description: A eukaryotically conserved histone deacetylase complex which deacetylates histones across gene coding regions. Composed of a catalytic histone deacetylase subunit, a chromodomain protein, a SIN3 family co-repressor, and a WD repeat protein (Clr6p, Alp13p, Pst2p, and Prw1p respectively in Schizosaccharomyces; Rpd3p, Sin3p, Ume1p, Rco1p and Eaf3 in Saccharomyces; homologs thereof in other species).
Identifier: GO:0032221
Synonyms: Clr6 histone deacetylase complex II; Clr6 histone deacetylase complex II'; Clr6-CII complex; Clr6S complex; Rpd3C(S); Rpd3S
Parent terms: is a Sin3-type complex
Aspect: cellular component
Evidence codes: IBA biological aspect of ancestor

Genes annotated directly (2):
- EAF3 (Eaf3p): part of, IBA
- CAALFM_C702110WA (uncharacterized protein): part of, IBA
